Organism: Homo sapiens
Source: Harmonizome dataset COMPARTMENTS Curated Protein Localization Evidence Scores
Set type: cellular component
Association: protein-cellular component associations by integrating evidence from manual literature curation
Measurement: association by literature curation

Genes (50):
- FSCN1 (fascin actin-bundling protein 1)
- PGM5 (phosphoglucomutase 5)
- PXN (paxillin)
- SEPTIN9 (septin 9)
- LIMA1 (LIM domain and actin binding 1)
- CNN2 (calponin 2)
- MYLK (myosin light chain kinase)
- PTK2 (protein tyrosine kinase 2)
- FBLIM1 (filamin binding LIM protein 1)
- TPM4 (tropomyosin 4)
- TPM3 (tropomyosin 3)
- SEPTIN7 (septin 7)
- ACTA1 (actin alpha 1, skeletal muscle)
- MYH9 (myosin heavy chain 9)
- ABLIM1 (actin binding LIM protein 1)
- ABLIM3 (actin binding LIM protein family member 3)
- NEBL (nebulette)
- DAAM1 (dishevelled associated activator of morphogenesis 1)
- AMOT (angiomotin)
- ZYX (zyxin)
- VIL1 (villin 1)
- SEPTIN11 (septin 11)
- MYH10 (myosin heavy chain 10)
- CORO1B (coronin 1B)
- SEPTIN12 (septin 12)
- TPM1 (tropomyosin 1)
- SORBS1 (sorbin and SH3 domain containing 1)
- LCP1 (lymphocyte cytosolic protein 1)
- MICALL2 (MICAL like 2)
- SH2B2 (SH2B adaptor protein 2)
- MYL12B (myosin light chain 12B)
- FHL3 (four and a half LIM domains 3)
- SYNPO (synaptopodin)
- SHROOM4 (shroom family member 4)
- FERMT2 (FERM domain containing kindlin 2)
- MYH6 (myosin heavy chain 6)
- MYH7 (myosin heavy chain 7)
- ACTN4 (actinin alpha 4)
- MYH14 (myosin heavy chain 14)
- MYH11 (myosin heavy chain 11)
- PSTPIP1 (proline-serine-threonine phosphatase interacting protein 1)
- PDLIM7 (PDZ and LIM domain 7)
- VANGL2 (VANGL planar cell polarity protein 2)
- ENAH (ENAH actin regulator)
- FLNB (filamin B)
- MST1R (macrophage stimulating 1 receptor)
- CRYAB (crystallin alpha B)
- MLPH (melanophilin)
- MYL9 (myosin light chain 9)
- MYL12A (myosin light chain 12A)

Gene set: actin filament bundle
An assembly of actin filaments that are on the same axis but may be oriented with the same or opposite polarities and may be packed with different levels of tightness. (Gene Ontology, GO_0032432)
